# amelogenesis imperfecta type 3A

Organism: Rattus norvegicus
Source: Rat Genome Database disease ontology annotations
Evidence codes: ISO sequence orthology

An amelogenesis imperfecta type 3 that has material basis in heterozygous mutation in the FAM83H gene on chromosome 8q24.

Genes annotated directly (2):
- Amtn (amelotin): ISO from ClinVar PMID:25741868
- Sack1h (scaffolding CK1 anchoring protein H): ISO from CTD; ISO from OMIM; ISO from ClinVar PMID:19407157

Identifier: DOID:0110055
Synonyms: ADHCAI; AI3A; amelogenesis imperfecta, hypocalcification type, autosomal dominant; amelogenesis imperfecta hypomineralization type; amelogenesis imperfecta type IIIA; FAM83H-related condition
Parent terms: is a autosomal dominant disease; is a amelogenesis imperfecta type 3
